Disease: chronic kidney disease
Species: Mus musculus
Database: Rat Genome Database disease ontology annotations
Description: A kidney failure that is characterized by the gradual loss of kidney function, present for a minimum of 3 months. CKD is classified based on cause, glomerular filtration rate (GFR) category (G2-G5), and albuminuria category (A1-A3).
Identifier: DOID:784
Synonyms: chronic kidney diseases; chronic kidney insufficiencies; chronic kidney insufficiency; chronic renal disease; chronic renal diseases; chronic renal failure
Parent terms: is a kidney failure
Child terms with annotated genes: end stage renal disease (193)
Evidence codes: IAGP association of genotype and phenotype; IDA direct assay; IEP expression pattern; IMP mutant phenotype; ISO sequence orthology; ISS sequence or structural similarity

Genes annotated directly (134):
- Nfe2l2 (nuclear factor, erythroid derived 2, like 2): treatment, ISO PMID:23174956
- Lamb2 (laminin, beta 2): ISO from ClinVar PMID:25741868
- Etfb (electron transferring flavoprotein, beta polypeptide): ISO from ClinVar PMID:24215330
- Apoc3 (apolipoprotein C-III): ISO PMID:21297177; ISO PMID:21829457
- Six2 (sine oculis-related homeobox 2): treatment, ISO PMID:33298161
- Dgat1 (diacylglycerol O-acyltransferase 1): ISO PMID:23045433
- Nppb (natriuretic peptide type B): disease progression, ISO PMID:23725445
- Dnm1l (dynamin 1-like): treatment, ISO PMID:27801955
- Wt1 (WT1 transcription factor): ISO from ClinVar PMID:17061122 | treatment, ISO PMID:33298161
- Ptger2 (prostaglandin E receptor 2 (subtype EP2)): treatment, ISO PMID:16871242
- Fgf23 (fibroblast growth factor 23): ISO PMID:20016468
- Opa1 (OPA1, mitochondrial dynamin like GTPase): treatment, ISO PMID:27801955
- Havcr1 (hepatitis A virus cellular receptor 1): ISO PMID:22269876
- Ganab (alpha glucosidase 2 alpha neutral subunit): ISO from ClinVar PMID:25741868
- Bbs2 (Bardet-Biedl syndrome 2): ISO from ClinVar PMID:11285252
- Kmt2a (lysine (K)-specific methyltransferase 2A): ISO from ClinVar PMID:22795537
- Gpx1 (glutathione peroxidase 1): ISO PMID:31924810 | treatment, ISO PMID:15954914
- Nek8 (NIMA (never in mitosis gene a)-related expressed kinase 8): ISO from ClinVar PMID:25741868
- Nr4a1 (nuclear receptor subfamily 4, group A, member 1): disease progression, ISO PMID:24722447
- Fis1 (fission, mitochondrial 1): treatment, ISO PMID:27801955
- Cst3 (cystatin C): ISO from CTD PMID:32450046
- Slc19a1 (solute carrier family 19 (folate transporter), member 1): ISO PMID:21149507
- Col4a4 (collagen, type IV, alpha 4): ISO from ClinVar PMID:21196518
- Xdh (xanthine dehydrogenase): ISO PMID:18712049 | treatment, ISO PMID:22622455
- Rbp4 (retinol binding protein 4, plasma): onset, ISO PMID:21817822
- Togaram1 (TOG array regulator of axonemal microtubules 1): ISO from ClinVar PMID:32453716
- Serpina3n (serine (or cysteine) peptidase inhibitor, clade A, member 3N): ISO from CTD PMID:35635602
- Usp9x (ubiquitin specific peptidase 9, X chromosome): ISO from ClinVar PMID:25741868
- Vwf (Von Willebrand factor): ISO PMID:19110358
- Pax2 (paired box 2): treatment, ISO PMID:33298161
- Gp1ba (glycoprotein 1b, alpha polypeptide): exacerbates, ISO PMID:11314805
- Frem1 (Fras1 related extracellular matrix protein 1): ISO from ClinVar PMID:25741868
- Wdr19 (WD repeat domain 19): ISO from ClinVar PMID:23683095
- Ehhadh (enoyl-Coenzyme A, hydratase/3-hydroxyacyl Coenzyme A dehydrogenase): ISO from ClinVar PMID:25741868
- Ahr (aryl-hydrocarbon receptor): IEP PMID:31746392
- Actn4 (actinin alpha 4): ISO from ClinVar PMID:25741868
- Cfhr1 (complement factor H-related 1): ISO from ClinVar PMID:25741868
- Nphs1 (nephrosis 1, nephrin): severity, ISO PMID:30133147 | treatment, ISO PMID:33298161
- Mks1 (MKS transition zone complex subunit 1): ISO from ClinVar PMID:24886560
- Ofd1 (OFD1, centriole and centriolar satellite protein): ISO from ClinVar PMID:16783569
- Dstyk (dual serine/threonine and tyrosine protein kinase): ISO from ClinVar PMID:25741868
- Cubn (cubilin): ISO from ClinVar PMID:15024727
- Slc46a1 (solute carrier family 46, member 1): ISO PMID:21149507
- Anln (anillin, actin binding protein): ISO from ClinVar PMID:25741868
- Ren1 (renin 1 structural): ISO from ClinVar PMID:25741868
- Klk1 (kallikrein 1): susceptibility, ISO PMID:15086490
- Cbr1 (carbonyl reductase 1): ISO PMID:25332430
- Cpb2 (carboxypeptidase B2): ISO PMID:19056482
- Agtr2 (angiotensin II receptor, type 2): ISO PMID:12089373
- Tlr9 (toll-like receptor 9): susceptibility, ISS PMID:21908957
- Synpo (synaptopodin): treatment, ISO PMID:33298161
- Agtr1a (angiotensin II receptor, type 1a): ISO PMID:12089373 | disease progression, ISO PMID:12832734
- Dgat2 (diacylglycerol O-acyltransferase 2): ISO PMID:23045433
- Lcn2 (lipocalin 2): ISO from CTD PMID:24714768 | disease progression, IMP PMID:20921623
- Ercc6 (excision repair cross-complementing rodent repair deficiency, complementation group 6): ISO from ClinVar PMID:25741868
- Retn (resistin): ISO from CTD PMID:22421264
- Gja1 (gap junction protein, alpha 1): ISO from CTD PMID:32045570
- Fn1 (fibronectin 1): ISO from ClinVar PMID:25741868
- Mt2 (metallothionein 2): ISO from CTD PMID:27122239
- Alg8 (ALG8 alpha-1,3-glucosyltransferase): ISO from ClinVar PMID:25741868
- Camk2d (calcium/calmodulin-dependent protein kinase II, delta): ISO from ClinVar PMID:25741868
- Ifih1 (interferon induced with helicase C domain 1): ISO from ClinVar PMID:25741868
- Slc9a3 (solute carrier family 9 (sodium/hydrogen exchanger), member 3): treatment, ISO PMID:24622516
- Cyp1b1 (cytochrome P450, family 1, subfamily b, polypeptide 1): IEP PMID:31746392
- Ttc21b (tetratricopeptide repeat domain 21B): ISO from ClinVar PMID:21258341
- Umod (uromodulin): ISO from ClinVar PMID:12414825
- Fgf21 (fibroblast growth factor 21): ISO PMID:22494291
- Nqo1 (NAD(P)H dehydrogenase, quinone 1): treatment, ISO PMID:22227174
- Cenpf (centromere protein F): ISO from ClinVar PMID:25741868
- Lepr (leptin receptor): ISO PMID:27465994; ISO PMID:32390513
- Mefv (Mediterranean fever): ISO from ClinVar PMID:10090880
- Il19 (interleukin 19): ISO from CTD PMID:24714768
- Fan1 (FANCD2/FANCI-associated nuclease 1): ISO from ClinVar PMID:25741868
- Col4a3 (collagen, type IV, alpha 3): ISO from ClinVar PMID:25741868
- Dgke (diacylglycerol kinase, epsilon): ISO from ClinVar PMID:23274426
- Slc19a2 (solute carrier family 19 (thiamine transporter), member 2): ISO PMID:21149507
- Ngf (nerve growth factor): ISO from CTD PMID:24244623
- Pkhd1 (polycystic kidney and hepatic disease 1): ISO from ClinVar PMID:19940839
- Prkcsh (protein kinase C substrate 80K-H): ISO from ClinVar PMID:25741868
- Grp (gastrin releasing peptide): ISO PMID:32192106
- Apoa1 (apolipoprotein A-I): ISO from ClinVar PMID:25741868
- Slc34a1 (solute carrier family 34 (sodium phosphate), member 1): ISO PMID:20383146; ISO PMID:21826734
- Akap12 (A kinase anchor protein 12): susceptibility, ISO PMID:19724895
- Mybpc3 (myosin binding protein C, cardiac): ISO from ClinVar PMID:11499718
- Hmgcr (3-hydroxy-3-methylglutaryl-Coenzyme A reductase): ISO PMID:12841361
- Nphp1 (nephronophthisis 1 (juvenile) homolog (human)): ISO from ClinVar PMID:16199547
- Sall1 (spalt like transcription factor 1): treatment, ISO PMID:33298161
- Mfn1 (mitofusin 1): treatment, ISO PMID:27801955
- Azgp1 (alpha-2-glycoprotein 1, zinc): IEP PMID:23423258; ISO PMID:23423258
- Il1b (interleukin 1 beta): IEP PMID:21975861; ISO PMID:22398717; ISO PMID:22613545; 2 more
- Ager (advanced glycosylation end product-specific receptor): ISO PMID:21432860; ISO PMID:21822023 | disease progression, ISO PMID:23593165 | severity, ISO PMID:20185929 | susceptibility, ISO PMID:20353610
- Col4a5 (collagen, type IV, alpha 5): ISO from ClinVar PMID:11223851
- Rtn3 (reticulon 3): IAGP from MouseDO
- Nos3 (nitric oxide synthase 3, endothelial cell): susceptibility, ISO PMID:29018182 | treatment, ISO PMID:29247650
- Fga (fibrinogen alpha chain): ISO from ClinVar PMID:25741868
- Col4a1 (collagen, type IV, alpha 1): ISO from ClinVar PMID:25741868
- Aoc3 (amine oxidase, copper containing 3): ISO from CTD PMID:23154672
- Apoa4 (apolipoprotein A-IV): disease progression, ISO PMID:21569504
- Tfcp2l1 (transcription factor CP2-like 1): ISO from ClinVar PMID:33097957
- Postn (periostin, osteoblast specific factor): ISO PMID:22167593; ISO PMID:22403621
- Ush2a (usherin): ISO from ClinVar PMID:23804846
- Mthfr (methylenetetrahydrofolate reductase): susceptibility, ISO PMID:23595572
- Rnls (renalase, FAD-dependent amine oxidase): ISO PMID:18299506
- Hoxa11 (homeobox A11): ISO from ClinVar PMID:35253374
- Inf2 (inverted formin, FH2 and WH2 domain containing): ISO from ClinVar PMID:25741868
- Pth (parathyroid hormone): ISO PMID:21826734; ISO PMID:22517117 | severity, ISO PMID:23528898 | treatment, IDA PMID:23345625; ISO PMID:23467111
- Ppargc1a (peroxisome proliferative activated receptor, gamma, coactivator 1 alpha): IDA PMID:22648295
- Slc34a3 (solute carrier family 34 (sodium phosphate), member 3): ISO from ClinVar PMID:24176905
- Tert (telomerase reverse transcriptase): treatment, ISO PMID:23013219
- Cfi (complement component factor i): ISO from ClinVar PMID:24036952
- Hp (haptoglobin): ISO PMID:18569920
- Shh (sonic hedgehog signaling molecule): IEP PMID:24744439; ISO PMID:24744439
- Hnf1b (HNF1 homeobox B): ISO from ClinVar PMID:25741868
- Kl (klotho): IEP PMID:21115613; IMP PMID:21115613; ISO PMID:11967236 | disease progression, ISO PMID:21115613 | treatment, IMP PMID:11967236
- Mas1 (MAS1 proto-oncogene, G protein-coupled receptor): treatment, ISO PMID:24614509
- Tmem67 (transmembrane protein 67): ISO from ClinVar PMID:20232449
- Col6a3 (collagen, type VI, alpha 3): ISO PMID:30226566
- Il1rn (interleukin 1 receptor antagonist): ISO PMID:23024164 | susceptibility, ISO PMID:22795294
- Bicc1 (BicC family RNA binding protein 1): ISO from ClinVar PMID:25741868
- Pkd1 (polycystin 1, transient receptor potential channel interacting): ISO from ClinVar PMID:17574468
- Vcam1 (vascular cell adhesion molecule 1): ISO PMID:20820841; ISO PMID:21111939
- Slc19a3 (solute carrier family 19, member 3): ISO PMID:21149507
- Ptger4 (prostaglandin E receptor 4 (subtype EP4)): treatment, ISO PMID:16871242
- Lpin1 (lipin 1): ISO from ClinVar PMID:25741868
- Clu (clusterin): ISO PMID:24325231
- Map3k7 (mitogen-activated protein kinase kinase kinase 7): ISO PMID:32581266
- B2m (beta-2 microglobulin): ISO from CTD PMID:37921072
- Wdr73 (WD repeat domain 73): ISO from ClinVar PMID:25741868
- Insr (insulin receptor): ISO PMID:22942179
- Ikzf1 (IKAROS family zinc finger 1): ISO from ClinVar PMID:21548011
- Pcsk2 (proprotein convertase subtilisin/kexin type 2): ISO PMID:18039782
- Nppa (natriuretic peptide type A): disease progression, ISO PMID:19052536
- Ermp1 (endoplasmic reticulum metallopeptidase 1): IAGP from MouseDO
- Myo1e (myosin IE): ISO from ClinVar PMID:28492532

Genes annotated directly: ISO from ClinVar (6):
Pcnt, Slc13a5, Eif2s3x, Clcn5, Cd46, Foxd2

Shown not to apply (1):
Myh9

Further genes annotated to more specific terms (157):
Mtor, Pparg, Fcgr2b, Zmiz1, Gstt1, Col1a1, Fabp2, Ucp2, Epor, Ccr1, Cd40, Cyp2c38, Epo, Cyp1a1, Abcg1, Cd40lg, Ccl3, Tbx21, Msr1, Pgf, Gstm1, Ephx2, Ddc, Fgb, Cfb,
Lpl, Fasn, Ccl2, Adrb2, Cyp2c29, Mbl2, Hmox1, Chga, Lep, Ctla4, Srebf1, Igf1, Myh9, Adipor1, Arg2, Abcc2, Cd2ap, Lipc, Fabp1, Icam1, mt-Tl1, Mpo, Lrp2, Cyp2c66, Srebf2,
Becn1, Nos1, Tlr4, Bcl2, Cyp2c52-ps, Gata3, Itgb3, Msc, Ppara, Tnfrsf1b, Ocrl, Cxcr1, Adipoq, Enpp1, Mmp3, Cyp2c55, Abcb1a, Cyba, Abcc3, Col3a1, Plaur, Il20, Drd1, Il1a, Tgfb1,
Abcb1b, Rela, Ptgs1, Nat2, Guca2b, Ptgs2, Nppc, Drd2, Ccl5, Poc1a, Abca1, Ccr5, F2, Glo1, Lcat, Tnf, Agt, Nfkb1, Mmp1a, Crp, Acat1, Plau, Gsr, Serpine1, Tnfrsf11b,
F5, Nox4, Insig2, Bnip3, Bdkrb1, Ace, Nherf1, Bglap, Gtpbp4, Irs1, Scarb1, Pla2g7, Tlr2, Csf1, Mmp2, Thbd, Scap, Slc22a2, Cyp2b10, Mlxipl, C6, Soat2, Adipor2, Mmp1b, Gckr,
Alb, Ncf1, Edn1, Cpt1a, Apoe, Casr, Il6, Cybb, Ctns, Keap1, Ghrl, Scaf1, Crb2, Hamp, Hbegf, Cxcr2, Olr1, Nr3c1, Glis2, Cyp3a11, Coq8b, Lmx1b, Cd68, Cat, Mmp10,
Gatm, Iqcb1, Invs, Slc9a5, Tnfrsf1a, Apoc2, Itga8
